Organism: Homo sapiens
Source: Harmonizome dataset GeneRIF Biological Term Annotations
Set type: biological term
Association: gene-biological term associations from literature-supported statements describing functions of genes
Measurement: association by literature curation

Genes (11):
LIPC OGA ESR1 IGF1R SP1 OGT APOE TNFSF11 CAT COMT COL1A1

Gene list: hrt
